# PDK4-IN-1

Organism: Homo sapiens
Source: Probes & Drugs

Targets (7):
- CYP3A4 (cytochrome P450 family 3 subfamily A member 4): biochemical pActivity 4.44
- CYP3A43 (cytochrome P450 family 3 subfamily A member 43): biochemical pActivity 4.44
- PDK4 (pyruvate dehydrogenase kinase 4): biochemical pActivity 7.08
- CYP3A7 (cytochrome P450 family 3 subfamily A member 7): biochemical pActivity 4.44
- CYP3A5 (cytochrome P450 family 3 subfamily A member 5): biochemical pActivity 4.44
- CYP2C19 (cytochrome P450 family 2 subfamily C member 19): biochemical pActivity 4.37
- CYP1A2 (cytochrome P450 family 1 subfamily A member 2): biochemical pActivity 4.79
